Transcription factor: Eip75B (Ecdysone-induced protein 75B)
Species: Drosophila melanogaster
Database: TransmiR v3, literature

Activated microRNAs (3):
- dme-mir-252: S2 cells, Luciferase reporter assay; PMID 34266957
- dme-mir-276: S2 cells, Luciferase reporter assay; PMID 34266957
- dme-mir-2940: S2 cells, Luciferase reporter assay; PMID 34266957
